Cenchrus ciliaris: curated Gene Ontology annotations
Source: UniProt-GOA
Evidence codes: ISS sequence or structural similarity

glucose-6-phosphate 1-epimerase activity (molecular function, GO:0047938)
- Q40784 (Putative glucose-6-phosphate 1-epimerase): enables, ISS
